Set: HP_PERIODONTITIS
Species: Homo sapiens
Database: MSigDB 2026.2.Hs, Human Phenotype Ontology
Description: Periodontitis. Inflammation of the periodontium. []
Exact source: HP:0000704

Members (38):
ELANE, TERT, MIA3, GORAB, NHP2, CLPB, ITGB2, AP3B1, SRP19, SLC37A4, USB1, DKC1, SLC35C1, NPM1, TERC, CTC1, TCIRG1, PARN, TYMS, OCRL, ACD, FERMT1, CTSC, FGF3, GFI1,
TINF2, LEF1, RTEL1, LYST, C1R, FAM20A, COL3A1, NOTCH2, NOP10, PLG, WRAP53, C1S, AEBP1
